# Epididymitis

Organism: Homo sapiens
Source: Human Phenotype Ontology gene annotations

The presence of inflammation of the epididymis.

Genes with this phenotype in their diseases (21):
- LYN (LYN proto-oncogene, Src family tyrosine kinase): autoinflammatory disease, systemic, with vasculitis (OMIM:620376, 2/2)
- BTK (Bruton tyrosine kinase): Bruton-type agammaglobulinemia (OMIM:300755); isolated growth hormone deficiency type III (OMIM:307200)
- C4A (complement C4A (Chido/Rodgers blood group)): Behçet disease (ORPHA:117, occasional)
- KLRC4 (killer cell lectin like receptor C4): Behçet disease (ORPHA:117, occasional)
- IGHG2 (immunoglobulin heavy constant gamma 2 (G2m marker)): Recurrent infections associated with rare immunoglobulin isotypes deficiency (ORPHA:183675, very rare)
- IGKC (immunoglobulin kappa constant): Recurrent infections associated with rare immunoglobulin isotypes deficiency (ORPHA:183675, very rare)
- STAT4 (signal transducer and activator of transcription 4): Behçet disease (ORPHA:117, occasional)
- IL10 (interleukin 10): Behçet disease (ORPHA:117, occasional)
- UBAC2 (UBA domain containing 2): Behçet disease (ORPHA:117, occasional)
- FAS (Fas cell surface death receptor): Behçet disease (ORPHA:117, occasional)
- HLA-B (major histocompatibility complex, class I, B): Behçet disease (ORPHA:117, occasional)
- MEFV (MEFV innate immunity regulator, pyrin): Behçet disease (ORPHA:117, occasional)
- UNG (uracil DNA glycosylase): hyper-IgM syndrome type 5 (OMIM:608106, 1/3)
- PSMB8 (proteasome 20S subunit beta 8): proteasome-associated autoinflammatory syndrome 1 (OMIM:256040, 2/5)
- IFNGR1 (interferon gamma receptor 1): Behçet disease (ORPHA:117, occasional)
- IL12A-AS1 (IL12A antisense RNA 1): Behçet disease (ORPHA:117, occasional)
- CCR1 (C-C motif chemokine receptor 1): Behçet disease (ORPHA:117, occasional)
- TLR4 (toll like receptor 4): Behçet disease (ORPHA:117, occasional)
- ERAP1 (endoplasmic reticulum aminopeptidase 1): Behçet disease (ORPHA:117, occasional)
- IL12A (interleukin 12A): Behçet disease (ORPHA:117, occasional)
- IL23R (interleukin 23 receptor): Behçet disease (ORPHA:117, occasional)

Identifier: HP:0000031
Parent terms: is a Abnormal epididymis morphology; is a Increased inflammatory response
